Organism: Homo sapiens
Source: DisGeNET, all sources
Class: Congenital Abnormality

Score below 0.1, mostly text-mined (8):
- IGF1 (insulin like growth factor 1)
- PCNT (pericentrin)
- PRSS1 (serine protease 1)
- RANBP2 (RAN binding protein 2)
- TRP-AGG2-5 (tRNA-Pro (anticodon AGG) 2-5)
- TRPC1 (transient receptor potential cation channel subfamily C member 1)
- TYROBP (transmembrane immune signaling adaptor TYROBP)
- TYRP1 (tyrosinase related protein 1)

Disease: Osteodysplasia
UMLS: C0410533
